Potamochoerus larvatus: curated Gene Ontology annotations
Source: UniProt-GOA
Evidence codes: ISS sequence or structural similarity

mitochondrial inner membrane (cellular component, GO:0005743)
- MT-CYB (Cytochrome b): located in, ISS
